# TORC1 signaling

Organism: Candidozyma auris
Source: Gene Ontology annotations
Aspect: biological process
Evidence codes: IEA electronic annotation

A series of intracellular molecular signals mediated by TORC1; TOR (target of rapamycin) in complex with at least Raptor (regulatory-associated protein of TOR), or orthologs of, and other signaling components.

Genes annotated directly: acts upstream of or within, IEA (4):
- B9J08_000235
- B9J08_000432
- B9J08_000729
- B9J08_001138

Identifier: GO:0038202
Synonyms: TORC1 signal transduction
Parent terms: is a TOR signaling
